INTAC complex
Macaca mulatta, Gene Ontology annotations

A protein complex containing Integrator and protein phosphatase 2A core enzyme (PP2A-AC) that stably associates with the C-terminus of RNA polymerase II and promotes premature RNA polymerase II transcription termination.

Identifier: GO:0160232
Synonyms: integrator-PP2A complex
Parent terms: is a nuclear protein-containing complex
Aspect: cellular component
Evidence codes: IBA biological aspect of ancestor; IEA electronic annotation

Genes annotated directly (1):
- INTS7 (integrator complex subunit 7): part of, IBA; IEA

Genes annotated directly: part of, IEA (14):
INTS1, INTS10, INTS11, INTS12, INTS13, INTS14, INTS15, INTS3, INTS4, INTS5, INTS6, INTS8, INTS9, PPP2R1A
